CRD-mediated mRNA stabilization
Macaca mulatta, Gene Ontology annotations

An mRNA stabilization process in which one or more RNA-binding proteins associate with a sequence in the open reading frame called the coding region instability determinant (CRD).

Identifier: GO:0070934
Synonyms: coding region determinant-mediated mRNA stabilization
Parent terms: is a mRNA stabilization
Aspect: biological process
Evidence codes: IBA biological aspect of ancestor; IEA electronic annotation

Genes annotated directly (1):
- IGF2BP2 (insulin like growth factor 2 mRNA binding protein 2): involved in, IEA; IBA

Genes annotated directly: involved in, IEA (5):
- PAIP1 (poly(A) binding protein interacting protein 1)
- HNRNPU (heterogeneous nuclear ribonucleoprotein U)
- DHX9 (DExH-box helicase 9)
- PABPC1 (poly(A) binding protein cytoplasmic 1)
- HNRNPD (heterogeneous nuclear ribonucleoprotein D)

Genes annotated directly: involved in, IBA; IEA (4):
- SYNCRIP (synaptotagmin binding cytoplasmic RNA interacting protein)
- CSDE1 (cold shock domain containing E1)
- IGF2BP1 (insulin like growth factor 2 mRNA binding protein 1)
- IGF2BP3 (insulin like growth factor 2 mRNA binding protein 3)
